Organism: Macaca mulatta
Source: Gene Ontology annotations
Aspect: molecular function
Evidence codes: IBA biological aspect of ancestor; IEA electronic annotation

Genes annotated directly (3):
- ACSS1 (acyl-CoA synthetase short chain family member 1): enables, IEA
- ACSS2 (acyl-CoA synthetase short chain family member 2): enables, IEA
- ACSS3 (acyl-CoA synthetase short chain family member 3): enables, IEA; IBA

GO term: propionate-CoA ligase activity
Catalysis of the reaction: ATP + propanoate + CoA = AMP + diphosphate + propanoyl-CoA.
Identifier: GO:0050218
Parent terms: is a short-chain fatty acid-CoA ligase activity
